# NF-kappaB p50/p65 complex (GO:0035525)

Organism: Mus musculus
Source: miEAA, GO Annotations indirect mature

microRNAs (4):
mmu-miR-124-3p, mmu-miR-291b-3p, mmu-miR-324-3p, mmu-miR-9-5p
